Organism: Drosophila melanogaster
Source: Alliance of Genome Resources disease annotations
Evidence codes: IEA electronic annotation

Associated genes (1):
- btn (buttonless): implicated via orthology, IEA based on MEOX1 (Hsa)

Disease: Klippel-Feil syndrome 2
A Klippel-Feil syndrome that has material basis in homozygous mutation in the MEOX1 gene on chromosome 17q21.
Identifier: DOID:0080590
Synonyms: KFS2; Klippel-Feil syndrome 2, autosomal recessive; MEOX1-RELATED CONDITION
Parent terms: is a autosomal recessive disease; is a Klippel-Feil syndrome
